# 293F

Organism: Homo sapiens
Source: Enrichr library ARCHS4 Cell-lines
Set type: genes most highly and specifically expressed in a cell line or tissue across uniformly processed public RNA-seq samples
Resource: http://amp.pharm.mssm.edu/archs4

Genes (2395):
AADAT, AANAT, AARSD1, AASS, ABCB1, ABCC8, ABCD1P5, ABCD2, ABCD4, ABCG4, ABI2, ACADL, ACAN, ACCSL, ACE2, ACP4, ACSL6, ACTBL2, ACTG1P24, ACTL6B, ACTN2, ACTN3, ACTR3B, ACVR1C, ACVR2B,
ADAM11, ADAM12, ADAM23, ADAMDEC1, ADAMTS1, ADAMTS13, ADAMTS17, ADAMTS18, ADAMTS19, ADAMTS20, ADAMTS3, ADAMTS5, ADAMTS8, ADAMTS9, ADAP2, ADAT2, ADCY1, ADCY5, ADCYAP1R1, ADD2, ADGRA1, ADGRB1, ADGRB2, ADGRB3, ADGRL1,
ADGRL2, ADGRL3, ADORA2A, ADRA2B, ADRA2C, ADSL, AFF2, AFF3, AGAP13P, AGAP9, AGBL5, AGGF1P1, AGGF1P2, AGK, AGPAT4, AHCYP3, AHRR, AK8, AKAP3, AKAP5, AKIRIN1, AKT3, ALDH7A1, ALDH8A1, ALG1L11P,
ALG1L1P, ALKAL1, ALLC, ALMS1P1, ALOX15P2, ALPL, ALX1, ALX4, AMBN, AMER3, AMOT, AMPD1, AMPH, ANK2, ANK3, ANKRD1, ANKRD18CP, ANKRD19P, ANKRD20A18P, ANKRD24, ANKRD26P1, ANKRD34B, ANKRD6, ANKRD7, ANO2,
ANO4, ANO5, ANP32A, ANP32B, APBA2, APBB1, AQP4, ARC, ARF4P2, ARG2, ARHGAP19-SLIT1, ARHGAP20, ARHGAP36, ARHGDIG, ARHGEF26, ARHGEF9, ARID3B, ARIH2, ARL10, ARL17A, ARL17B, ARL4C, ARL5AP3, ARL5C, ARMCX3,
ARMCX4, ARMS2, ARPIN, ARR3, ART5, AS3MT, ASB10, ASB12, ASB15, ASCL3, ASIC1, ASIC3, ASLP1, ASNSP1, ASNSP3, ASPDH, ASPHD2, ASPNAT, ASPRV1, ASRGL1, ASXL3, ATAD5, ATE1OSP, ATF3, ATOH1,
ATOH7, ATP12A, ATP13A5, ATP1A3, ATP2B3, ATP5PBP5, ATP6V1G2-DDX39B, ATP8A1, ATP8A2, ATRNL1, AUNIP, AUTS2, AVPR1A, AZIN2, B3GAT2, B4GALNT3, B4GALT6, BACH2, BANF1P2, BARHL2, BARX1, BARX2, BASP1, BCL11A, BCL11B,
BCL7A, BCRP7, BECN2, BEND4, BEND5, BEX1, BEX2, BEX3, BEX4, BEX5, BHLHE22, BHLHE23, BICC1, BICD1P1, BLM, BMP2, BMP7, BMP8A, BMPER, BMPR1B, BMS1P2, BMS1P21, BOC, BPIFC, BRAT1,
BRCA1, BRCC3P1, BRD2, BRD7P1, BRD9P2, BRINP3, BRSK2, BSN, C1GALT1C1L, C1QL1, C1QL4, C2CD4C, C7orf57, CA2, CA7, CA8, CACHD1, CACNA1B, CACNA1C, CACNA1S, CACNA2D1, CACNA2D2, CACNA2D3, CACNB2, CACNB4,
CACNG5, CACNG6, CACNG7, CACNG8, CADM1, CADM2, CALCB, CALCR, CALML6, CALR3, CALY, CAMK1, CAMK2B, CAMKV, CAMLG, CAND2, CARMIL3, CASKIN1, CATSPERD, CAV3, CAVIN4, CBLN1, CBX1P2, CBX3P4, CBX6,
CBY2, CBY3, CCDC110, CCDC138, CCDC140, CCDC150, CCDC162P, CCDC175, CCDC177, CCDC178, CCDC181, CCDC184, CCDC28A-AS1, CCDC3, CCDC8, CCDC92B, CCER2, CCKBR, CCL27, CCNB3, CCND2, CCNI2, CCNJ, CD101, CD19,
CD1D, CD200R1, CD207, CD8A, CDC14B, CDC25A, CDC5L, CDCA7, CDCP2, CDH10, CDH2, CDH20, CDH22, CDH23, CDH7, CDHR1, CDIP1, CDIPTOSP, CDK15, CDK2AP2P2, CDKL2, CDKN2A, CDO1, CDR1, CDRT15,
CDRT15P1, CDX2, CEACAMP10, CECR2, CELF2, CELF3, CELF4, CENPU, CENPVL1, CENPW, CEP43, CERS1, CES3, CETN4P, CFAP100, CFAP119, CFAP144, CFAP144P1, CFAP184, CFAP210, CFAP43, CFAP44, CFAP46, CFAP61, CFAP77,
CFAP99, CFC1, CFL1P6, CFL2, CGB3, CHAF1A, CHAF1B, CHDH, CHEK1, CHGA, CHGB, CHIAP3, CHKB-CPT1B, CHMP2B, CHODL, CHRDL1, CHRFAM7A, CHRM3, CHRNA3, CHRNA4, CHRNA7, CHST4, CHST6, CHST8, CHSY3,
CHTOP, CIB2, CICP16, CICP20, CICP22, CICP3, CICP5, CICP6, CILP2, CIMAP1C, CITED1, CKAP2P1, CKB, CKMT1A, CKMT1B, CLCN1, CLCNKB, CLDN18, CLEC4F, CLGN, CLIC5, CLN6, CLPSL2, CLSPN, CLUHP10,
CLVS2, CMA1, CNGA4, CNKSR2, CNN3, CNOT6LP1, CNPY1, CNRIP1, CNTFR, CNTNAP2, CNTNAP3P1, CNTNAP3P5, COCH, COL13A1, COL20A1, COL23A1, COL24A1, COL25A1, COL26A1, COL2A1, COL4A1, COL6A4P1, COL6A4P2, COL6A5, COLEC12,
COLQ, COMMD4, COMP, CORO6, CORT, COX11, COX11P1, COX6B1P5, COX6CP13, COX7C, COX8C, CPE, CPLX1, CPNE9, CPO, CPSF1P1, CPVL, CPXM1, CREB5, CRHR1, CRIP3, CRISPLD1, CRMP1, CRTAC1, CRYBA1,
CRYBA2, CRYBB2P1, CRYBB3, CRYGC, CRYGD, CRYGEP, CSNK1E, CSPG4P5, CSPG5, CSRNP3, CSRP2, CT45A11P, CTAGE7P, CTBP2, CTBP2P2, CTNNA3, CTSLP2, CTSO, CTSV, CTTNBP2, CTXN2, CUX2, CX3CR1, CXCL12, CXCL14,
CXCR4, CXXC4, CYB5R5, CYCSP10, CYCSP34, CYFIP2, CYP26A1, CYP26B1, CYP2C18, CYP2C19, CYP2D6, CYP39A1, CYP4F22, CYP4F25P, CYP4F32P, CYP4X1, CYP7B1, DAAM2, DAB1, DACH1, DACH2, DACT1, DAP3P1, DBIP2, DBX2,
DCAF4L1, DCHS1, DCLK2, DCLK3, DCP1A, DCT, DDIT4L, DDTP1, DDX11, DDX12P, DDX17, DDX21, DDX39B, DDX39BP1, DDX52, DEFB109D, DEFB134, DENND11, DENND2C, DEPDC1, DERL3, DFFA, DGCR6, DGCR8, DHFR,
DHFRP1, DHTKD1, DHX30, DHX33, DHX40P1, DHX57, DHX9P1, DIP2C, DIPK1B, DIRAS1, DIS3, DISP3, DLEU7, DLGAP3, DLL1, DLX2, DLX4, DLX5, DLX6, DMBX1, DMC1, DMKN, DMRT3, DMRTA2, DMRTC1,
DMRTC1B, DNAH6, DNAI1, DNAI2, DNAI3, DNAI7, DNAJB6, DNAJC18, DNAJC28, DNAJC5G, DNAJC7, DNAJC8, DNAL1, DND1, DNM1P17, DNM1P32, DNM1P34, DNM1P47, DOC2A, DOCK3, DOK5, DOK6, DPYSL3, DPYSL4, DPYSL5,
DRC1, DRC11, DRC11L, DRC2, DRC5, DRD2, DRD5P2, DRICH1, DRP2, DSC2, DSPP, DTNA, DUSP15, DUSP26, DUSP3, DUSP8, DUX4, DUXAP1, DUXAP4, DYNC2H1, DZANK1, DZIP1, E2F3, EBF2, EBF3,
EBF4, ECEL1, EDA, EDARADD, EDNRA, EDNRB, EEF1DP8, EEF2, EFCAB8, EFHC1, EFHD1, EFL1P1, EFNA5, EFNB3, EGFEM1P, EHD3, EIF1AX, EIF4E3, EIF4G3, EIF5B, ELAVL1, ELAVL2, ELAVL3, ELMOD1, ELOA2,
ELOVL2, ELOVL4, ELP2, ELSPBP1, EMB, EMC10, EMILIN3, EML5, EML6, EMX1, EMX2, EN1, EN2, ENAH, ENDOU, ENHO, ENO1P4, ENO4, ENPEP, ENPP2, ENPP4, ENPP7P1, ENPP7P10, ENPP7P11, ENPP7P2,
ENPP7P5, ENPP7P7, ENPP7P9, ENTPD1, ENTREP2, EOMES, EP300, EPB41L3, EPHA10, EPHA3, EPHA4, EPHA5, EPHA6, EPHA7, EPHA8, EPHB1, EPHX4, EPSTI1, EPX, EPYC, ERAS, ERBB4, ERC2, ERFE, ERICH5,
ERLEC1P1, ESPNL, ESRRAP2, ESRRB, ESRRG, ESX1, ETNPPL, ETV3, EVX2, EXD1, EXOG, EYA1, EYA2, EYA4, FAAHP1, FABP12, FAM133A, FAM149A, FAM161A, FAM163B, FAM184A, FAM184B, FAM199X, FAM204A, FAM220CP,
FAM228A, FAM234B, FAM238B, FAM43B, FAM50B, FAM89A, FAM90A1, FAM90A11, FAM90A20, FAM90A24, FAM90A25P, FAM90A2P, FAM9A, FANCD2, FAT3, FAXC, FBLL1, FBN2, FBN3, FBXL21P, FBXL3, FBXO17, FEM1B, FERMT2, FEZF1,
FGF10, FGF12, FGF20, FGF8, FGF9, FGFR2, FHL1, FHOD3, FHP1, FIBIN, FIGLA, FIGN, FKBP10, FLG, FLI1, FLT1, FLT3, FLT4, FMN2, FNDC1, FNDC3CP, FNDC7, FNDC8, FNIP2, FOXB1,
FOXB2, FOXC1, FOXD1, FOXD2, FOXD3, FOXD4, FOXD4L3, FOXE1, FOXE3, FOXF1, FOXF2, FOXG1, FOXI3, FOXN4, FOXO3, FOXP2, FPGT-TNNI3K, FRA10AC1, FREM2, FRG2B, FRMPD1, FRMPD4, FSD1, FSD2, FSTL1,
FTLP12, FUS, FUT5, FUT9, FUZ, FXYD6, FXYD6P2, FYN, FZD10, FZD3, FZD8, FZD9, GABBR2, GABRB1, GABRB3, GABRD, GABRR1, GABRR2, GAL, GALNT13, GALNT16, GALNT8, GALNTL5, GALNTL6, GALP,
GALR2, GAP43, GAPDHP15, GAPDHP21, GAPDHP22, GAPDHP52, GAPDHS, GARIN1A, GARIN4, GARIN5A, GAS1, GASK1A, GATA3, GATA4, GATA5, GATA6, GBX1, GBX2, GCFC2, GCGR, GCM2, GDF1, GDF6, GDF7, GDNF,
GET1P1, GFI1, GFRA1, GFRA2, GGTA2P, GGTLC3, GH2, GHRHR, GIGYF1, GINS4, GIPC3, GJA1, GJA3, GJA8, GJB7, GJC1, GLB1L3, GLDC, GLI2, GLI3, GLIPR1L1, GLIS1, GLRA2, GLRA4, GLRB,
GNAI2P2, GNAO1, GNAT2, GNG13, GNG2, GNG7, GNGT1, GNL3, GNRH2, GOLGA2P3Y, GOLGA6A, GOLGA6B, GOLGA6C, GOLGA6L10, GOLGA6L5P, GOLGA8CP, GOLGA8H, GOLGA8J, GOLGA8K, GOLGA8M, GOLGA8O, GOLGA8T, GOLGA8VP, GOLM2P1, GPALPP1,
GPATCH2L, GPC3, GPC4, GPC5, GPC6, GPLD1, GPM6A, GPM6B, GPR101, GPR152, GPR180, GPR27, GPR45, GPR50, GPR63, GPR78, GPRASP2, GPRASP3, GPRC6A, GPRIN3, GREB1L, GRID1, GRID2, GRID2IP, GRIK4,
GRIK5, GRIP1, GRIP2, GRK4, GRM2, GRM8, GSC, GSC2, GSTA3, GSTM2P1, GSTM3P1, GSTM5P1, GSTZ1, GTF2H2, GTF2H5, GTF2IP13, GTPBP3, GTSE1, GUCY1A1, GUCY1A2, GUCY1B1, GUCY1B2, GUCY2D, GUSBP1, GXYLT1P4,
GYG2, GYPC, GYS2, H2BW1, H2BW2, HACE1, HAND1, HAND2, HAP1, HAPLN2, HAPLN3, HAS2, HAUS3, HAUS5, HCG4P11, HCG4P3, HCN4, HCRTR2, HDDC3, HDX, HEATR3, HELLS, HELT, HES4, HES5,
HESX1, HEXD, HEY1, HEY2, HEYL, HFM1, HHATL, HIC2, HIF1AN, HIGD1AP18, HIRIP3, HLA-DMB, HLA-DOA, HLA-DOB, HLA-DPA1, HLA-DPA2, HLA-DQB1, HLA-DQB2, HLA-DRB1, HLA-DRB5, HLA-T, HLA-Z, HMGB1P35, HMGB3P17, HMGCLL1,
HMGN2P15, HMGN5, HMGXB4, HMOX1, HMX1, HMX2, HNRNPA2B1, HNRNPA3, HNRNPD, HNRNPR, HOMER2, HOOK1, HOXA1, HOXA10, HOXA11, HOXA13, HOXA2, HOXA3, HOXA4, HOXA5, HOXA6, HOXA7, HOXA9, HOXB13, HOXB2,
HOXB3, HOXB4, HOXB5, HOXB6, HOXB8, HOXB9, HOXC10, HOXC11, HOXC12, HOXC13, HOXC4, HOXC5, HOXC6, HOXC8, HOXD1, HOXD10, HOXD11, HOXD12, HOXD13, HOXD3, HOXD4, HOXD8, HOXD9, HPCA, HPCAL4,
HRH3, HRK, HS3ST3A1, HS6ST2, HS6ST3, HSBP1, HSD3B2, HSD3BP1, HSF5, HSPA1B, HSPA4, HSPA8P13, HSPB9, HSPBAP1, HTATSF1P1, HTR2C, HTR3A, HTR6, HTRA3, IBA57, ICA1L, ICMT, ID2, ID4, IFFO1,
IFITM4P, IFNA11P, IFNA20P, IFNLR1, IFT172, IFT27, IGBP1P4, IGDCC3, IGDCC4, IGF2BP1, IGFBP5, IGFBPL1, IGKV1OR1-1, IGLCOR22-1, IGLL3P, IGLV1-41, IGLV1-50, IGLV1-51, IGLVIVOR22-1, IGLVIVOR22-2, IGSF11, IGSF22, IGSF9B, IL13, IL17F,
IL17REL, IL9, IL9R, IL9RP3, ILDR2, ILF3, INA, ING3, INHCAP, INSL5, INSM1, INSM2, INTS3, IPCEF1, IPO5P1, IQGAP3, IQSEC3, IQSEC3P1, IREB2, IRF8, IRS4, IRX6, ISCA1P4, ISL1, ISL2,
ITGA7, ITGA8, ITGA9, ITGAE, ITIH4, ITIH6, ITPRIPL1, JAKMIP1, JAM3, JCAD, JPH1, JPH3, JRK, JUN, KARS1P3, KBTBD11, KBTBD6, KCNA1, KCNA2, KCNA3, KCNA4, KCNB2, KCNC1, KCNC3, KCND2,
KCNE2, KCNG1, KCNG3, KCNH4, KCNJ1, KCNJ12, KCNJ4, KCNJ8, KCNK4, KCNQ2, KCNQ4, KCNQ5, KCNT1, KCNT2, KCTD12, KCTD17, KCTD19, KCTD8, KHDC1P1, KHDC4, KHDRBS1, KHDRBS2, KHDRBS3, KHK, KHSRP,
KIAA0408, KIF17, KIF1A, KIF1B, KIF25, KIF26A, KIF5A, KIF5C, KIF7, KIT, KLF12, KLF14, KLF15, KLHDC8A, KLHL10, KLHL14, KLHL4, KLHL41, KLK14, KLKB1, KLRG2, KMT2A, KNDC1, KNOP1, KPNB1,
KRI1, KRT18P17, KRT18P6, KRT222, KRT27, KRT35, KRT38, KRT43P, KRT8P30, KRTAP19-1, KRTAP19-5, KRTAP21-2, LAMC3, LAMTOR3P2, LAP3P1, LAYN, LBX1, LCOR, LDHB, LDHC, LEF1, LGI2, LGR5, LHB, LHFPL7,
LHX1, LHX2, LHX8, LILRB1, LIN28B, LIN52, LINGO1, LINGO2, LINS1, LIPI, LLGL1, LMAN1L, LMOD1, LMX1B, LOC102724560, LOC102724594, LONRF2, LPAR1, LPAR3, LPL, LRATD1, LRCH2, LRFN5, LRGUK, LRIG2,
LRIT2, LRIT3, LRP1B, LRP2, LRP3, LRRC37A11P, LRRC37A12P, LRRC39, LRRC43, LRRC4B, LRRC63, LRRC66, LRRC9, LRRIQ1, LRRIQ4, LRRK2, LRRTM2, LTA, LTK, LTO1P1, LUC7L3, LY6G6D, LYG2, LYPD1, LYRM2,
MAB21L1, MACROH2A2, MAD2L1, MADCAM1, MAF, MAFB, MAGED4, MAGED4B, MAGOH2P, MAP3K15, MAP6, MAP9, MAPK15, MAPK4, MAPK8IP2, MARK1, MARK2P17, MARK2P6, MARK2P9, MATCAP2, MATK, MBD3, MBL1P, MC4R, MC5R,
MCC, MCCD1P2, MCFD2P1, MCM10, MCM4, MCM8, MCOLN2, MCOLN3, MDGA2, MED12L, MEGF10, MEIOC, MEIOSIN, MEP1B, MESP1, MESP2, METTL16, METTL24, MFAP1P1, MFAP3L, MGAM, MGAM2, MGARP, MGAT3, MICF,
MICU3, MID1, MID2, MIEF1, MIF4GD, MIS18A, MKX, MLC1, MLLT3, MLN, MLNR, MMAB, MMD2, MMP16, MMP23B, MMS22L, MNX1, MOCS1, MOXD1, MPI, MPP2, MPPED1, MPPED2, MRC1, MRE11,
MRGPRD, MRPL40P1, MRPL42P2, MRPS33, MSC, MSH4, MSI1, MSTN, MSX1, MSX2, MSX2P1, MTCL3, MTF2, MTHFD1, MTMR8, MTND4P19, MTND4P20, MTNR1A, MTX3, MUC6, MXD4, MYADML2, MYBPC2, MYCBP2, MYEF2,
MYH3, MYO15A, MYO1A, MYO3A, MYO5BP2, MYOD1, MYOM2, MYT1, MZT1, MZT1P2, NAA10, NAA15, NAALAD2, NACAD, NALF2, NANOGNBP3, NANOS2, NAP1L2, NAP1L3, NASP, NCAM1, NCAN, NCBP2L, NCKAP5, NCOR1,
NDNF, NDST4, NDUFA3P1, NDUFB1P1, NECAB1, NECAB2, NEFL, NEFM, NEIL1, NEIL3, NEK9, NELL1, NELL2, NEUROG1, NEUROG2, NEXMIF, NFASC, NFATC4, NHLH2, NHLRC2, NID1, NID2, NKAIN1, NKAIN2, NKAIN3,
NKAP, NKD2, NKX1-2, NKX2-1, NKX2-2, NKX2-3, NKX2-4, NKX2-5, NKX2-8, NKX3-2, NKX6-1, NLE1, NLGN1, NLRP14, NLRP9, NMBR, NME5, NMRK2, NOG, NOL4, NOM1, NONO, NOP56, NOP58, NOS2P1,
NOVA1, NOVA2, NOX1, NPAS1, NPBWR2, NPC1L1, NPIPB7, NPPC, NPTX1, NPTX2, NPY1R, NPY2R, NR1D2, NR2E1, NR2F1, NR3C2, NRDE2, NRG2, NRG3, NRGN, NRN1, NRXN1, NRXN2, NRXN3, NSUN5P2,
NT5C1A, NTMT2, NTN1, NTRK2, NTS, NUAK1, NUCKS1, NUDT10, NUDT11, NUFIP1P1, NUFIP2, NUP155, NUP210P3, NUP43, NUP62CL, NUS1P2, NVL, NWD2, NXPE2, NXPH1, NXPH2, NYNRIN, OAZ2, OBI1, OCA2,
ODAD2, ODAD3, ODAD4, ODF4, OGDHL, OLIG1, OLIG2, ONECUT2, OPN1MW, OR10AE1P, OR11H12, OR11H13P, OR11H4, OR11H7, OR11M1P, OR1B1, OR1F1, OR1F2P, OR1L8, OR2B7P, OR2B8, OR2H2, OR2H5P, OR4A49P, OR4D1,
OR4F16, OR4F29, OR5K2, OR6B2, OR7E12P, OR7L1P, OR9A3P, OSBPL11, OSBPL1A, OSBPL6, OSGEP, OSTN, OTOG, OTP, OTUD3, OTUD7A, OTX2, OVOL3, OXCT2, OXGR1, P2RX2, P2RY1, P2RY13, PABPC4L, PAG1,
PAIP2B, PAK5, PALD1, PALM2AKAP2, PAPOLB, PAPSS2, PARM1, PARP1, PAX1, PAX2, PAX3, PAX6, PAX7, PBLD, PBRM1, PBX1, PBX3, PCDH10, PCDH17, PCDH18, PCDH19, PCDH20, PCDH7, PCDH8, PCDH9,
PCDHGA11, PCDHGC4, PCGF7P, PCLO, PCNX2, PCSK1N, PCSK6, PCYT1B, PDCD6IPP1, PDCL3P4, PDE10A, PDE1B, PDE4DIPP1, PDGFC, PDIA2, PDLIM3, PDPN, PDX1, PDZD4, PDZRN3, PELI2, PFAS, PFN1P11, PFN1P3, PFN1P4,
PFN1P6, PGAM5P1, PGAP4, PGBD5, PGBP, PGLYRP1, PHACTR3, PHB1P13, PHB1P18, PHB1P4, PHB2, PHC1P1, PHF21B, PHF24, PHKBP1, PHOSPHO1, PHYHD1, PHYKPL, PI15, PIANP, PITX2, PITX3, PKD1L1, PKIA, PKMP3,
PKN3, PKNOX2, PLAAT1, PLAC1, PLAC8L1, PLAG1, PLAGL1, PLCE1, PLCL2, PLD5, PLD6, PLEKHG4B, PLEKHH2, PLIN1, PLK5, PLPP4, PLPP7, PLPPR4, PLPPR5, PLS3, PM20D1, PM20D2, PMAIP1, PNISR, PNLDC1,
PNLIPRP1, PNLIPRP2, PNMA2, PNMA6A, PNMA8A, PNMA8B, PNMT, PNN, POGZ, POLD3, POLE, POLR1A, POLR1C, POLR2KP1, POLR3A, POM121L2, POMC, POU3F1, POU3F2, POU3F3, POU4F1, POU4F2, POU4F3, PPARG, PPARGC1B,
PPFIA2, PPIEL, PPM1E, PPP1R14C, PPP1R16B, PPP1R1A, PPP1R42, PPP2R2A, PPP3R2, PPP4R4, PPP6R2, PPT2-EGFL8, PRAC2, PRB2, PRDM13, PRDM16, PRDM6, PREX2, PRICKLE1, PRIMA1, PRKAA2, PRKAR2A, PRKCB, PRKCG, PRKCQ,
PRKD1, PRKG1, PRKXP1, PROK1, PROK2, PROX1, PRPF39, PRPSAP2, PRR22, PRR35, PRRC2B, PRRT4, PRSS30P, PRSS35, PRSS3P4, PRSS42P, PRSS45P, PRSS46P, PRTFDC1, PRTG, PSKH2, PSMG3, PTBP2, PTCHD1, PTCHD3P2,
PTCHD3P3, PTER, PTF1A, PTGER4P2, PTGER4P3, PTGES3P4, PTH1R, PTPN13, PTPN5, PTPRD, PTPRO, PTPRZ1, PTX4, PUM1, PURA, PURG, PVALEF, PWP2, PWWP3B, PYGL, PYY, PYY2, PZP2P, QPCT, QRFPR,
R3HDM2P1, RAB36, RAB39A, RAB39B, RAB3C, RAB40A, RAB40AL, RAB41, RAB5CP2, RAB6C, RAB6C-AS1, RAB9B, RABL2A, RACK1, RAD52, RADIL, RAI2, RAMP2, RANBP1, RANGAP1, RANP4, RAPGEF4, RARB, RARRES2P1, RARRES2P2,
RASA4DP, RASGEF1B, RASGEF1C, RASGRF2, RASL10B, RAX, RBBP7, RBFOX2, RBFOX3, RBM11, RBM17, RBM20, RBM23, RBM26, RBM3, RBM5, RBMXL2, RCAN2, RCN2, RDM1, REEP1, REEP2, REG1A, RET, RFC3,
RFLNB, RFPL2, RFPL3, RFPL3S, RFPL4A, RFPL4AP6, RFX6, RGMA, RGPD3, RGS16, RGS17, RGS7, RGS7BP, RHBDL3, RHO, RHOXF1, RHOXF1P1, RHOXF1P2, RHOXF1P3, RIBC1, RIC3, RIIAD1, RIMKLA, RIMS4, RIOK1,
RIPPLY2, RLN1, RLN2, RNASEH2C, RND1, RND2, RNF112, RNF122, RNF125, RNF128, RNF138, RNF150, RNF151, RNF157, RNF180, RNF215, RNF2P1, RNF6P1, ROBO1, ROBO2, ROBO3, RORB, RPGRIP1, RPIA, RPL12P30,
RPL12P7, RPL13AP, RPL18AP7, RPL21P133, RPL21P50, RPL22, RPL23AP20, RPL23AP49, RPL23AP81, RPL23AP92, RPL23AP94, RPL32P3, RPL36A, RPL39, RPL39P40, RPL4, RPL7AP33, RPL7L1, RPL7L1P13, RPL7P28, RPL7P42, RPL9P29, RPLP0P1, RPLP1P11, RPP14,
RPRD1A, RPRM, RPRML, RPS12P24, RPS2, RPS23P5, RPS2P55, RPS3A, RPS3AP53, RPS4X, RPS6KA5, RPS6KA6, RPSAP41, RPSAP70, RPSAP72, RRAGD, RRH, RRM1, RRP15, RSL24D1P3, RSPH14, RSPH4A, RSPO2, RSPO4, RTKN2,
RTL5, RTL8B, RTL9, RTN1, RUNDC3B, RUNX1T1, RUNX3, RXRG, SALL1, SALL2, SALL3, SALL4P7, SAMD11, SAMD15, SATB1, SATL1, SBK1, SCAND3, SCARA5, SCARF2, SCGB1C1, SCML1, SCN11A, SCN3B, SCN4A,
SCN4B, SCN5A, SCNN1D, SCO1, SCRT1, SCUBE1, SDHC, SDK1, SDK2, SEC31B, SEC63, SEMA3D, SEMA4F, SEMA5B, SEMA6A, SEMA6D, SENP8, SEPTIN12, SEPTIN14P4, SEPTIN3, SEPTIN6, SERBP1, SERPINE3, SERPINI2, SERTAD4,
SERTM1, SETBP1, SETD6, SETD7, SETP12, SEZ6L, SFMBT2, SFRP1, SFTA3, SFXN1, SFXN2, SGCZ, SH2D5, SH2D7, SH3GL2, SH3GL3, SH3RF3, SHANK3, SHC2, SHD, SHISA2, SHISA3, SHISA7, SHISA8, SHISAL1,
SHISAL2B, SHQ1, SIM1, SIPA1L2, SIX1, SIX2, SIX3, SIX6, SKIDA1, SKOR1, SKP2, SLAIN1, SLC16A10, SLC16A6P1, SLC16A8, SLC16A9, SLC17A8, SLC1A3, SLC22A12, SLC22A15, SLC22A17, SLC25A15P3, SLC25A20P1, SLC25A27, SLC25A31,
SLC25A48, SLC25A6P5, SLC26A10P, SLC26A7, SLC27A6, SLC2A3P2, SLC35B4, SLC35D3, SLC35F1, SLC37A4, SLC38A3, SLC44A5, SLC45A2, SLC4A9, SLC5A11, SLC5A4, SLC5A5, SLC6A1, SLC6A11, SLC6A13, SLC6A15, SLC7A3, SLC8A2, SLC9A3, SLC9A3P3,
SLC9A9, SLC9C1, SLCO6A1, SLFN11, SLIT1, SLIT2, SLITRK1, SLITRK3, SLITRK5, SMAD5, SMAD6, SMAD9, SMARCC1, SMC1A, SMCO2, SMIM10, SMIM10L2A, SMIM10L2B, SMIM17, SMIM2, SMIM23, SMIM43, SMIM45, SMIM8, SMO,
SMOC1, SMTNL2, SNAP91, SNCA, SNCB, SNRNP200, SNRPCP1, SNRPD1, SNRPD3, SNTG2, SNX18P14, SNX18P9, SOBP, SORCS1, SOWAHA, SOX11, SOX2, SOX21, SOX3, SOX30, SOX4, SOX6, SOX8, SP8, SP9,
SPACA5, SPAG17, SPATA4, SPDL1, SPEF1, SPEM1, SPEN, SPINK2, SPMIP10, SPOCK3, SPON1, SPOP, SPRN, SPRR2F, SPRY3, SPSB4, SPTBN4, SPX, SRPK2P1, SRSF10, SRSF11, SRSF12, SRSF3, SRSF4, SRSF5,
SRSF7, ST6GALNAC3, ST6GALNAC5, ST8SIA2, STAC, STAC2, STAG2, STH, STOX1, STOX2, STPG1, STPG3, STRCP1, STUM, STXBP5L, SULT1C4, SULT4A1, SUMO2, SUMO2P17, SUSD4, SUSD5, SV2A, SYCE1, SYCP2L, SYN2,
SYNDIG1, SYNGR1, SYP, SYPL2, SYT14, SYT16, SYT2, SYT3, SYT6, SYT9, SYTL5, TAC1, TAF4B, TAF7L, TAFA4, TAL2, TAS2R10, TAS2R2, TBC1D15, TBC1D28, TBC1D7, TBCAP3, TBKBP1, TBX1, TBX18,
TBX20, TBX21, TBXT, TCEAL9, TCEANC2, TCF24, TCF4, TCHH, TCOF1, TDH, TDRD12, TDRD6, TECTA, TEKT2, TEKT5, TENM3, TERT, TET1, TEX14, TEX15, TEX21P, TFAM, TFAP2A, TFCP2L1, THA1P,
THAP10, TIAL1, TIAM1, TIAM2, TIGD4, TIMELESS, TIMM44, TIPIN, TKTL1, TKTL2, TLE4, TLR9, TLX3, TM6SF2, TMA16, TMCC2, TMEFF1, TMEM100, TMEM108, TMEM121, TMEM121B, TMEM132E, TMEM145, TMEM163, TMEM178B,
TMEM179, TMEM183AP1, TMEM200C, TMEM202, TMEM229A, TMEM255A, TMEM266, TMEM31, TMEM35A, TMEM47, TMEM65, TMEM74, TMEM98, TMIE, TMPOP1, TMPRSS5, TMPRSS6, TMSB15A, TMSB15B, TNC, TNFRSF13C, TNMD, TOMM20, TOMM20L, TP73,
TPH1, TPPP3, TRA2A, TRABD2B, TRAM1L1, TRAPPC8, TRAV8-2, TRBV20OR9-2, TRBV26, TRBV26OR9-2, TRDMT1, TRIM2, TRIM26BP, TRIM41, TRIM43, TRIM45, TRIM51JP, TRIM54, TRIM60P18, TRIM64EP, TRIM71, TRIM9, TRO, TRPC3, TRPC5OS,
TRPC7, TRPM5, TRPS1, TRPV4, TSC2, TSC22D3, TSEN54, TSHB, TSHZ2, TSHZ3, TSLIG3B, TSLP, TSNAX, TSNAXIP1, TSPAN12, TSPAN18, TSPAN2, TSPAN6, TSPAN7, TSPO2, TSPYL1, TSSK1A, TSSK5P, TTBK1, TTC24,
TTC28, TTC29, TTC7B, TTLL2, TTLL3, TTLL8, TUB, TUBB2B, TUBB4A, TUBBP5, TUBE1, TUBGCP2, TUBGCP6, TULP2, TUSC3, TWIST1, TXLNA, TXLNB, TXNRD3, U2AF1, UBE2CP2, UBE2FP3, UBE2O, UBE2Q2P16, UBE2QL1,
UBL4B, UCHL1, UCP1, UGT3A2, ULK2, ULK4P1, ULK4P3, UNC5B, UNC5C, UNCX, UOX, UPK3BL1, URAD, USH1C, USP11, USP17L11, USP17L14P, USP17L17, USP17L18, USP17L2, USP27X, USP28, USP44, USP49, USP51,
USP9X, UTF1, UTS2R, VANGL2, VASH1, VAX1, VAX2, VCAN, VDAC2P4, VGLL2, VHL, VIM, VN1R13P, VN1R20P, VN1R51P, VN1R67P, VSTM2A, VSTM2B, VSX2, VTI1BP2, VWA3A, VWA5B2, WDR17, WDR82P2, WDR90,
WDR93, WEE2, WFIKKN2, WIF1, WLS, WNK2, WNK3, WNT11, WNT3A, WNT5A, WNT8A, WNT8B, WSCD1, XCL1, XKR6, XRCC2, YIPF7, YWHAE, ZAR1L, ZBBX, ZBED3, ZBTB44, ZBTB45P2, ZBTB8B, ZC3H14,
ZC3H8, ZC4H2, ZCCHC12, ZCCHC18, ZDHHC1, ZDHHC11B, ZDHHC22, ZFHX4, ZFP2, ZFP28, ZGRF1, ZIC2, ZIC3, ZIC5, ZKSCAN8P1, ZKSCAN8P2, ZMAT4, ZNF157, ZNF2, ZNF204P, ZNF214, ZNF24, ZNF271P, ZNF276, ZNF280B,
ZNF285BP, ZNF286A, ZNF286B, ZNF287, ZNF29P, ZNF326, ZNF37BP, ZNF385C, ZNF391, ZNF397, ZNF404, ZNF423, ZNF428, ZNF445, ZNF488, ZNF501, ZNF502, ZNF503, ZNF518B, ZNF521, ZNF536, ZNF582, ZNF608, ZNF618, ZNF620,
ZNF703, ZNF704, ZNF705A, ZNF705EP, ZNF709, ZNF711, ZNF714, ZNF804A, ZNF827, ZNF829, ZNF833P, ZNF847P, ZNF853, ZNF879, ZRANB2, ZSCAN23, ZSCAN30, ZSWIM7, ZWINT, ZYG11A
